Organism: Homo sapiens
Source: ChEA3 tissue library, pancreas
Content: genes co-expressed with the factor in samples of this tissue

Co-expressed genes (300):
BDP1, ANKRD26, NBPF12, TRIP11, SCAPER, ANKRD36, GCC2, ZNF320, RP11-162G10.1, GOLGB1, RUFY2, AKAP9, RIF1, CFAP44, GON4L, BAZ2B, BOD1L1, ZSCAN30, RP11-749H20.3, DNASE1, TNRC6C, ANKRD36B, ATRX, CEP290, CCDC144A,
ZNF814, NBPF9, AC009120.3, RNPC3, CCDC191, AC092933.4, PATJ, RPL32P3, SYNE2, FCRL5, SPINK9, SCAF11, PGM5P2, NKTR, ROCK2, PNISR, RBM41, ZNF587, GOLGA4, PLEKHA5, LUC7L3, PIBF1, VPS13B, MAB21L3, RRN3P1,
SECISBP2, NRDE2, OR7E126P, CEP112, ADAMTSL3, CCDC146, CEP135, PHIP, RSF1, RP11-616K22.1, SPTLC3, NBPF20, LUC7L, RBM22P2, CTD-2583A14.11, ZNF397, HTN3, ESCO1, RP11-536C10.3, LUZP1, MIPOL1, RP11-83A24.1, ARID4B, RPL7L1P12, ANKRD18A,
NEMF, CROCCP3, RBM6, FBXO15, SZT2, CHD1, MPHOSPH8, MINDY2, ZNF321P, INTU, ZNF605, LRRFIP1P1, RP11-102M11.1, NEIL1, EFCAB3, OR7E128P, HOOK2, RRN3P3, ANKRD36C, STK3, NBPF11, CHD7, DYNC2I1, PHF14, NBPF19,
AC073052.1, FBXO22, CCDC144BP, ARID4A, SLFN12L, AP000347.2, RB1CC1, FNBP4, USP33, CASP8AP2, ZFC3H1, ANKS3, ANKDD1A, CDK11A, AC156455.2, EGFL8, TBC1D8B, OFD1, ZNF233, CD163, OR4A14P, SRSF11, STK31, AC009961.5, ARHGEF38,
CEP350, ARL17B, CYP3A5, EP400P1, ZBTB25, GOLGA6L5P, TRIM22, RP11-526A4.1, ENTPD1, ZNF26, SCAND2P, PHB1P19, CCDC186, USP40, LRIG2, LRRC37A2, ZNF440, PERM1, RP3-499B10.3, PCF11, PARD3B, PA2G4P4, RP11-231C14.4, CICP27, SFI1,
CCDC90B, ERICH1, BPTF, GABPB2, CTD-2179L22.1, SLTM, UPF3A, CTC-281F24.3, SLC38A6, SPDYE10, PRP4K, ZNF280D, AP000769.1, RP1-296G17.3, ZNF417, RILPL1, RP11-392E22.9, KIF16B, CSPP1, CAPS, PRRT2, GPR82, CCDC40, SLC35E2A, RP11-631M6.3,
CEP295, GOLGA8B, BRWD1, ZC3H13, CHRNG, UGT2A1, SREK1, GGA1, TLCD2, RP5-1041C10.3, TPRXL, MYO5C, FAM228B, CEP295NL, PCGF3, CAPN12, ZNF785, AC093826.1, NCAPGP1, CTD-3006G17.2, ZNF224, ZBTB8A, ZNF765, THUMPD1, DZIP1L,
AC005086.2, GPATCH2, ZNF609, TSHZ2, SFSWAP, TCF25, PCNT, NSRP1P1, AC026348.1, N4BP2L2, ZNF234, CDC42BPA, TMEM106A, WFDC11, CROCC, DCDC2B, BCLAF3, RP11-1264N5.1, AGAP5, CAPN3, GK5, ADAM32, CCDC57, RP1-76C18.1, ANKS4B,
SPACA4, FGF20, ZNF154, ING5, CCDC148, CENPC, SFT2D2, RP11-762N20.1, PTMAP1, CDCA4P4, ZMAT1, RP11-229P13.2, RP1-308E4.1, AL691477.1, ZNF37BP, SUZ12P1, DDX10P1, TRPM4, HSF4, YES1P1, ANKRD13D, TPR, ANKRD12, ZNF713, MKRN5P,
TBC1D32, ASPSCR1, RP11-32B5.1, ZNF268, PPARA, EMC3-AS1, FARP2, KDM5A, RNF183, RPL7P14, MYO9A, MROH7, ODF2L, ZNF611, WASH3P, RGS12, ZNF714, MTATP6P9, RBM17P4, PHF20L1, CCDC170, ZNF480, FLT3LG, AKAP13, AC159540.14,
RP3-449O17.1, RP11-1396O13.2, FAM156B, DCLRE1C, SP100, ZNF69, RFTN2, CYP2C9, OSBPL9P4, RPL21P32, HMGN2P28, ANKRD24, ZNF766, EFHC1, MAGI3, LRRC2, GOLGA8A, CHD9, ATP9B, UBE2FP2, NAIP, FO538757.1, TMEM212, CHD6, C3orf62

Transcription factor: ZNF518A (zinc finger protein 518A)
